Organism: Saccharomyces cerevisiae S288C
Source: Gene Ontology annotations
Aspect: biological process
Evidence codes: IEA electronic annotation

Genes annotated directly: involved in, IEA (6):
ATG11 ATG32 ATG36 ATG45 PHB1 PHB2

GO term: substrate localization to autophagosome
The localization process by which an autophagic substrate is delivered to a forming autophagosome.
Identifier: GO:0061753
Synonyms: substrate sequestration to autophagosome; substrate sequestration to phagophore
Parent terms: is a establishment of localization in cell; part of autophagosome assembly
